Signature: Colon_Huang09_2genes
Species: Homo sapiens
Database: GeneSigDB
Description: Table 3. Differentially expressed microRNA in lymph node positive (LNP) group compared with the lymph node negative (LNN) group
Tissue: Colon
Study organism: Human
Platform: miRNA Array
Source paper: PMID 19659786, Table31

Genes (2):
MIR129-1 MIR137
